Signature: Leukemia_Chiaretti10_38genes
Species: Homo sapiens
Database: GeneSigDB
Description: Supplemental Table1b: Differentially expressed genes between high in HOXA patients Only genes with a fc >1.5 in both comparison and expression >300 in at least one group are reported.
Tissue: Leukemia
Study organism: Human
Platform: affy_U133Plus2
Source paper: PMID 20418243, SuppTable1b1

Genes (36):
AC084031.1, IRX3, HOXA7, TP53, ICAM2, GOT2, CCT3, PARP1, HNRNPUL2, HNRNPC, PRMT1, PRPF19, EDF1, SEPTIN9, SMYD2, CTD-2001E22.2, ATIC, DARS1, PRMT5, USP11, BZW2, RP1-170O19.21, COMT, GANAB, GATD3,
CD74, ICE2, TMED10, ESD, AP2B1, BMI1, NME2, CEP70, HOXA5, NUCKS1, SOD1
